Organism: Gallus gallus
Source: Gene Ontology annotations
Aspect: biological process
Evidence codes: IEA electronic annotation

Genes annotated directly (3):
- ADAMTS19 (ADAM metallopeptidase with thrombospondin type 1 motif, 19): involved in, IEA
- BMPR1A (bone morphogenetic protein receptor type 1A): involved in, IEA
- BMPR2 (bone morphogenetic protein receptor type 2): involved in, IEA

Further genes annotated to more specific terms (1):
ZFPM1

GO term: tricuspid valve morphogenesis
The process in which the structure of the tricuspid valve is generated and organized.
Identifier: GO:0003186
Parent terms: is a atrioventricular valve morphogenesis; part of tricuspid valve development
Child terms with annotated genes: tricuspid valve formation (1)
